miR-374c-5p
Mus musculus, TargetScan Mouse

Method: predicted from conserved seed matches in 3' UTRs; 8mer sites are usually the strongest, then 7mer-m8 and 7mer-A1

Predicted targets whose best site is 7mer-1a (95):
A1cf, Ago2, Ano5, Arhgef4, Arl3, Atxn1l, Bcl2l2, Calcoco1, Caskin1, Cbx5, Cdc73, Cecr2, Cggbp1, Chst2, Clcn3, Crebbp, Crkl, Ctbp2, Dcaf5, Dmrta2, Dnajb9, Dpy19l1, Egflam, Eif3j1, Exoc3l2,
Fam193a, Fbxl16, Fez2, Fignl2, Fli1, Foxf1, Gabarapl2, Gabpa, Gfod1, Gosr2, Gpm6a, Gtf3c4, Hdgfl3, Ier5, Inpp4a, Irs1, Lpl, Maf, Map4k2, Mapre1, Marchf4, Matr3, Mpdz, Mprip, Mrps25,
Mtss2, Mtx2, Mxd4, Naa25, Ndrg1, Nfyb, Nme1-nme2, Nme2, Nr2c2, Nup153, Otud7a, Pgap1, Pik3ca, Plaa, Ppt1, Prr11, Ptbp2, Ptpn11, Rab13, Rasa2, Retreg1, Rnf152, Selenok, Senp5, Serpinc1,
Sh3gl1, Sh3pxd2a, Slc14a1, Slc5a3, Slit2, Soat1, Sp4, Taf13, Tbx2, Timp2, Tln1, Tmem41b, Trub1, Ube2w, Wipf1, Wls, Ywhag, Zfp618, Znrf1, Zyg11b

Predicted targets whose best site is 7mer-m8 (292):
Taf1, Pde4b, Ing3, Zdhhc9, Rab10, Meis1, Htr1a, Trappc8, Rgs7bp, Rnf44, Plk4, Tenm3, Ncoa2, Rab3gap2, Tmem64, Limk1, Ppp2r5c, Fnip1, Efna5, Pptc7, Zbtb38, Setd7, App, Wasf2, Trim67,
Nova1, Rnft1, Rabgap1, Bicd2, Fntb, Zfp423, Gsk3b, Unc5d, Nipbl, Bmal1, Dip2c, Frmd5, Cdk14, Adgra2, Nkain2, Vps13a, Hoxb3, Adcy5, Atad2, Tbx20, Ammecr1l, Agbl2, Ep300, Crk, Cntnap3,
Notum, Pnisr, Ssb, Sox4, Add1, Adamts6, Runx1t1, Bace1, Plxna2, Cux1, Sfswap, Rc3h2, Msl2, Cdyl, Pphln1, Tet3, Fezf1, Sema3d, Nek6, Eif4a2, Jade1, Klhl3, Nfia, Rsbn1, Ankib1,
Mal2, Apbb2, Numbl, Pnrc1, Braf, Ube2e2, Pabpn1, Dcbld2, Nr2f2, Ywhaq, Zfp236, Ankrd50, Ap2a1, Ranbp9, Fermt2, Scyl2, Phc3, Rai1, Ncoa3, Nefm, Mafb, Rab8b, Ss18l1, Yaf2, Rfx4,
Slc6a1, Cacul1, Sema5a, Tulp4, Trpm7, Rab1a, Phactr2, Drgx, Reep1, Opa1, Msi2, Zfand5, Dmd, Inhbb, Maip1, Prox1, Rnf11, Uchl3, Cdyl2, Smad5, En2, Ptch1, Ireb2, Adgrl2, Ltbp1,
Nova2, Macir, Ahcyl2, Eva1a, Pianp, Cldn22, Txndc5, Klf7, Ube2d3, Kif20a, Cnbp, Mbtd1, Septin10, Cbll1, Lcor, Marcks, Tmem168, Vegfc, Adnp, Vezf1, Bcas1, Ubap1, Otud1, Tnrc6b, Ncbp3,
Rbm33, Zc3h4, Pik3r1, Eya4, Ap1s3, Nrxn1, Klf3, Smarca1, Acbd3, Mmp16, Phtf2, Rufy2, Wbp4, Satb1, Srpk2, Arhgef26, Rbm27, Cask, Elovl2, Il1rapl1, St3gal3, Trps1, Arid2, Usp43, Trank1,
Zfp521, Tmem117, Afg3l2, Yy2, Capza2, Jade2, Nphp3, Ctdsp2, Rtn1, Sec22b, Fign, Ski, Setd1b, Setd2, Usf3, Ank2, Cdh2, Capza1, Plcxd3, Adcy1, Arhgap5, Filip1l, Ube4b, Fzd5, Gria1,
Ppp1r12a, Mex3b, Peli1, Ash1l, Sall3, Rbpj, Hipk3, Tafa2, Spag9, Rnf125, Paxip1, Memo1, Pax6, Arfgef3, Pdik1l, Nf1, Golga1, Ccne2, Ubiad1, Rnf13, Atg14, Tle4, Gsg1l, Sun2, Gopc,
Sp3, Rap1a, Celf2, Foxo1, Rdh10, Spag7, Slc25a36, Cebpa, St8sia2, Ebf1, Nipa2, Ppm1a, Zfpm2, Pmepa1, Rbm26, Bmpr2, Wnk1, Hpse2, Lrrn3, Ttbk2, Zfp281, Rap2c, Zfp46, Dyrk4, Sall1,
Dyrk1a, Rora, Hcfc1, Larp1, Esrp1, Ece1, Tmem65, Rab30, Tnfsf15, Ppp4r1, Hsph1, Pikfyve, Ndfip1, Ptchd4, Klf12, Ppargc1b, Hgf, Atmin, Hao1, Syt14, Gfra2, 9530068E07Rik, Fnip2, Mylk4, Slc6a5,
Relch, Cebpb, Tlx3, Dmrt2, Cdc42bpg, Dimt1, Ythdc2, Cdk2ap1, Tcaf1, Ppm1d, Pou3f3, Heg1, Hrk, Grm2, Brd7, Homer1, Fgd6

Predicted targets whose best site is 8mer (378):
Nr3c2, Inhba, Paox, Crtc1, Golm2, Srsf7, Trp53inp1, Dcn, Impact, Uprt, Vcf1, Clic4, Wwp1, Cebpz, Shox2, Fndc3b, Pnn, Dock9, Kin, Adm, Tnpo1, Shq1, Irx5, Ids, Ubn2,
Gjb2, Kcnj3, Gtf2a1, Zfp74, Akirin2, Bcl6, Tmem263, AW209491, Med13, Cpeb3, Rab3c, Ror2, Mturn, Atp5mc2, 5730455P16Rik, Snrnp40, Dtnb, Lemd1, Slc22a6, Brs3, Zfp668, A930002H24Rik, Pou4f2, Smarce1, Gspt1,
Tnfrsf11a, Klhl15, Gpc6, Nectin3, Larp1b, Gas7, Ppp4r3b, Gabrb1, Ino80d, Pcdh11x, Lmo4, Ipo5, Hook3, Ino80e, Pag1, Ptx3, Myh10, Camk2n1, Zc3h7b, Sugp1, Maoa, Sertad2, Ivd, Prrc2c, Gm9887,
Taok1, Dpf1, Scai, Socs6, Sinhcaf, Tigd4, Sv2b, Btaf1, Rprd1a, Foxr2, Mex3a, Klhl36, Myo10, Rbbp6, Arhgap17, Pou2f1, Styx, Vkorc1l1, Cd200, Hoxb4, B430218F22Rik, Cd82, Reep5, Tmem38b, Mast4,
Leng8, Gm10175, Bhlhe22, Ankrd26, Cpeb2, Dmwd, Nipsnap3a, Apc, Cnrip1, Fam76b, Gpr85, Map3k12, Trib2, Sestd1, Crispld1, Kdm7a, Hmgn5, Siah1b, Rlim, Agfg1, Mars2, Smad2, Ugt8a, Syap1, Mef2a,
4930524J08Rik, Ocln, Cep135, Prickle2, Prkd1, Fas, Kbtbd7, Smpd3, Calm1, Atl2, Usp9x, Acsl4, Gnai3, Sir2l1, Nedd1, BC031181, Pcdh7, Pou4f1, Lrch2, Art3, Sp8, Arpp19, Eif3a, Ror1, Ereg,
Cyfip1, Alx1, Ascl1, Arid4b, Tbp, Stxbp5, Nectin1, Usp46, Kdm5a, Actn1, Ccny, Zdhhc20, Xpo7, Snai2, Ahdc1, Trim71, Bmp2k, Purg, Ntn1, Zfp711, Per3, Greb1l, Pdk3, Nkd2, Crebzf,
Gdi2, Trp53inp2, Kpna6, Abi1, Pdgfd, Ppid, Etv1, Phlpp2, Trmt13, Taf4, Rbm24, Cdkn2aip, Wwc2, Clcf1, Fchsd2, Rcsd1, Tmx3, Ubl3, Senp6, Znrf2, Nbr1, Zfyve26, Magi2, Zcchc24, Map2k4,
Aqp11, Amtn, Rab2a, Tcf7l2, Prrx2, Pomk, Tspan7, Rilpl2, Tarbp1, Ghsr, Arap2, Prpf4, Zfp512b, Hes1, Cfap418, Nlgn1, Maneal, Zfp422, St3gal6, Ssx2ip, Cfap20dc, Dhcr7, Pcgf5, Colgalt1, Cnr1,
Epha4, Gria4, Ube2k, Ptprs, Cyfip2, Nfib, Trdmt1, Frmd4a, Rita1, Dgki, Snx29, Samd12, Tob2, Tmem200c, Eif1b, Csmd1, Ankrd28, Lrp1b, Tmem50b, Mtdh, Cdk17, 1110004F10Rik, Trappc10, Cdc50a, Tob1,
Mgat4c, Gpr162, Chn2, Fzd4, Pld5, Chic2, Spred1, Gprc5b, Chd2, Ube2e3, Trpm3, Mllt10, Pbx3, Prelid3b, Scamp1, Tcf4, Pnpt1, Srf, Tbl1xr1, Ddx3x, Samd8, Ipcef1, Dgkh, Plpp3, Ric1,
Marveld2, Rfx3, Map4, Bptf, Grm3, Nab1, Sesn3, Gmfb, Ctdspl2, Ptp4a1, Ern1, Slc35e1, Gas1, Atp13a3, Sesn1, Hhip, Strn3, Tjp2, Fam91a1, Zranb2, Jarid2, Ywhaz, Adam10, Heca, Srsf5,
Tra2b, Pip5k1a, Bcl2, Rprd2, Gpbp1l1, Asxl2, Tasl2, Xrn1, Rtn4rl1, Pcdh19, Adam12, Cyp2ab1, Slc5a7, Elovl6, Epb41l2, Gpr174, Kctd21, Cox7a2, Luc7l3, Ppig, Mapk9, Cilk1, Zeb1, Kctd4, Csnk1g3,
Cd47, Rrp9, Ptpn14, Slitrk3, Zmynd11, Siah1a, Ss18, Nucks1, Rnf111, Nr2c1, Rnf130, Pcdha10, Macf1, Rab3b, Tvp23b, Il13ra2, Vegfa, Pard3, Syde2, Marchf1, Bloc1s6, Lrrc32, Nnt, Foxc1, 1110032F04Rik,
Acly, Tbx22, Ankhd1, Cyp2r1, Ing2, Sfpq, Sdhc, Kctd1, Hnrnpd, Il18r1, Kcnj13, Wee1, Tmtc2, Zfp503, Mob4, Wasf3, Adgrl3, Pttg1, Pdgfa, Anks1b, Grin2a, Trim62, Ikzf2, Mitf, Insig2,
Pecam1, Ccnyl1, Ntrk3
